# ZNF750 (zinc finger protein 750)

Organism: Homo sapiens
Source: ChEA3 tissue library, breast
Content: genes co-expressed with the factor in samples of this tissue

Co-expressed genes (300):
OR5AU1, CRTC2, A3GALT2, MTND4LP24, RP11-137P24.5, RP11-408E5.6, AC018717.2, RP11-679I18.4, RP11-3L10.3, OR8A2P, ATP6V0E1P2, CTC-479C5.6, RP11-97O12.3, RP11-419L9.1, OR4C1P, CFAP144P2, RP11-49K24.5, RP11-405F3.2, FAM25EP, MBD3L4, RPSAP57, XTBD1P2, RP11-173E2.1, ZNF861P, KHDC1P1,
OR10C1, TAAR6, HNRNPA1P20, HDGFL1, FAM181A, MTCO1P35, IHH, FBLL1, LYZL1, GSTA10P, HNRNPA1P35, OR10AD1, OR6D1P, MLNR, OR5P3, CEACAMP6, OR7E66P, UCN3, PROP1, HES3, FAM90A11, RP11-18B16.1, RBAK-RBAKDN, HNRNPA1P2, PRAMEF8,
RPS3P7, RP11-710E1.1, GSX2, OR7E104P, MAGEB18, VDR, CRIPTOP5, AC023908.1, BHLHA9, RP11-22C11.1, PITX2, UGT1A2P, RP4-631H13.5, MBD3L3, SLC25A45, OR10R3P, PSMC1P4, LONRF2P2, SLC32A1, INO80B, GPX5, PNMA6A, RPL5P7, PRSS3P3, ZNHIT1P1,
ZIC3, ADAM20P3, OR4C49P, RP1-292L20.2, OR56A3, GDF6, RP11-941H19.1, XXBAC-B33L19.15, SHISA6, TRIM62, MRGPRE, AE000658.25, NUTF2P8, RP11-790I12.6, HNRNPA3P7, OR7E83P, OR1N2, RP3-465N24.5, OR8A3P, RP11-107G24.3, OR6C1, CDK7P1, AC007394.3, RP11-812D23.1, CH17-184J24.1,
SMPD4P2, OR2L5, ATP2A3, LIN9, RP11-693J15.3, TRBV12-3, KIF5A, U40455.1, IQCC, OR6E1P, RP11-5A11.1, HNRNPA1P51, RP11-64K12.1, HNRNPA1P4, HHATL, RPL12P10, RPRML, OR5M2P, RP11-53I6.1, OR7E41P, RP11-851M3.1, SPATA31A1, RP11-10G12.2, DUS2, BNIP3P39,
NACAP7, KRT8P43, MIA-RAB4B, SYNDIG1, CRNN, OR4A1P, RP11-500M8.6, RP11-565J7.1, SPCS2P3, RP11-19N8.2, AC011406.2, C6orf47, OR8B9P, RP11-158I3.1, OR52M1, MTND1P28, CYP11B1, SLC6A13, SLC45A4, PRAMEF6, IFNA7, RP11-411B10.8, NXF3, CTRB1, TGIF2P1,
PRAMEF22, MYH7B, CTD-2224J9.8, HNRNPLP1, RBM22P6, FKBP4P6, GIT2, RP11-568J23.1, TPO, GAPDHP26, GUSBP4, CTB-88F18.2, RP11-288K12.1, GNB3, AP000361.2, SNX6P1, MTND2P14, GPR31, SPEG, AC006483.5, SYNDIG1L, C8G, U82695.5, MSANTD2P1, RPSAP14,
IGKV1OR-2, HOXA2, TLR12P, RPSAP2, SDR9C7, LRFN2, CACNG2, SPMIP3, RP11-163O19.8, PPP1R14D, TMEM222, MUS81, RP5-994D16.12, SUMO2P14, PRAMEF18, USP17L13, AC004159.1, DNM1P31, SPATA31A3, RP11-388K12.3, RP11-69L16.6, ZNF589, ZIC4, CACNG7, ADORA3,
TMEM178A, ST8SIA3, TUBB8P4, RNASE9, TRBV7-9, ATXN7L3, SNAP23P1, RP11-89K11.1, FAM90A26, FAM32BP, TUBBP1, PRAMEF5, THAP12P9, ZXDA, GLS2, MESP2, AP000357.4, TSLIG2, TEKT2, GTPBP1, B3GAT2, SSTR3, RARB, CDIPT, OR7C1,
GZMH, ARK2C, IGKV1OR9-2, DCAF12L2, FTLP1, NPHS1, IGKV3D-31, MTND4P5, PSMD4P1, MTND5P15, ZXDB, ACTR3BP3, HOXA9, SIAH1, TNRC18P3, KRT32, PPP1R17, RP11-403I13.4, GAREM2, GGTLC2, DNM1P30, HLA-H, CH507-396I9.7, PHEX, NOXRED1,
RPL32P3, VN1R96P, RP11-190C22.1, EID2B, RPL9P25, CTD-2102P23.1, SNAP91, RP11-163O19.11, RP11-140L24.3, UBOX5, FAM222B, AQP6, AKR1C6P, FGF17, CH507-154B10.3, R3HDM1, NAGK, RP1-20N18.10, RP11-22N12.2, USP24P1, RP11-75A9.3, ARHGEF33, NHERF4, AC098826.4, TUBBP9,
NUS1P1, SCGB2B2, GALNT8, OR4K3, STAR, TRBV26OR9-2, RPL23AP76, PRAMEF27, ARL4AP2, SMIM43, RP1-47A17.1, PPIAP33, GGNBP1, ARID1A, RP11-69H7.2, FGF11, RP11-536P16.5, KLHL10, AC006987.4, ACTR3BP4, ARHGEF11, MAPK10, SPAG11B, GUSBP12, AC094019.4
